Club cell (Clara cell), Bronchus
Homo sapiens, CellMarker 2.0

Cell Ontology: CL:0000158
Papers: Molecular subtyping reveals immune alterations associated with progression of bronchial premalignant lesions. Nature communications 2019 (PMID 31015447)
Tissue: Bronchus
Condition: normal

Marker genes (1):
- SCGB1A1 (secretoglobin family 1A member 1): experiment (PMID 31015447)
